# xenobiotic catabolic process

Organism: Mus musculus
Source: Gene Ontology annotations
Aspect: biological process
Evidence codes: IBA biological aspect of ancestor; IDA direct assay; IEA electronic annotation; IMP mutant phenotype; ISO sequence orthology; ISS sequence or structural similarity

The chemical reactions and pathways resulting in the breakdown of a xenobiotic compound, a compound foreign to the organism exposed to it, carried out by individual cells. It may be synthesized by another organism (like ampicilin) or it can be a synthetic chemical.

Genes annotated directly (9):
- Cyp1a2 (cytochrome P450, family 1, subfamily a, polypeptide 2): involved in, IBA; IEA; ISO
- Dpyd (dihydropyrimidine dehydrogenase): involved in, IEA
- Fmo4 (flavin containing monooxygenase 4): acts upstream of or within, IMP PMID:19262426
- Gstm4 (glutathione S-transferase, mu 4): acts upstream of or within, IDA PMID:12069689 | involved in, IEA; ISO
- Gstm5 (glutathione S-transferase, mu 5): involved in, IEA; ISO
- Gstm7 (glutathione S-transferase, mu 7): involved in, IEA; ISO
- Nos1 (nitric oxide synthase 1, neuronal): acts upstream of or within, IMP PMID:11158245
- Prkce (protein kinase C, epsilon): involved in, IEA; ISO
- Upp2 (uridine phosphorylase 2): involved in, IEA

Genes annotated directly: involved in, ISO (16):
Abcc2, Acsl1, Cyp2b10, Cyp2b13, Cyp2b19, Cyp2b23, Cyp2b9, Cyp2c65, Cyp2c66, Cyp2c67, Cyp3a11, Cyp3a16, Cyp3a41a, Cyp3a44, Gstm1, Gstm2

Genes annotated directly: involved in, IBA (10):
Cyp1a1, Cyp1b1, Cyp2c23, Cyp2c29, Cyp2c37, Cyp2c38, Cyp2c39, Cyp2c50, Cyp2c55, Cyp2c70

Genes annotated directly: involved in, IBA; ISO (4):
- Cyp2c40 (cytochrome P450, family 2, subfamily c, polypeptide 40)
- Cyp2c54 (cytochrome P450, family 2, subfamily c, polypeptide 54)
- Cyp2c68 (cytochrome P450, family 2, subfamily c, polypeptide 68)
- Cyp2c69 (cytochrome P450, family 2, subfamily c, polypeptide 69)

Genes annotated directly: involved in, ISS; IEA; ISO (4):
Cryz, Gsto1, Nr1i2, Nudt15

Further genes annotated to more specific terms (5):
- Ugt2b1 (UDP glucuronosyltransferase 2 family, polypeptide B1)
- Acaa1b (acetyl-Coenzyme A acyltransferase 1B)
- Acaa1a (acetyl-Coenzyme A acyltransferase 1A)
- Pon3 (paraoxonase 3)
- Ugt1a1 (UDP glucuronosyltransferase 1 family, polypeptide A1)

Identifier: GO:0042178
Synonyms: xenobiotic breakdown; xenobiotic catabolism; xenobiotic degradation
Parent terms: is a xenobiotic metabolic process; is a catabolic process
Child terms with annotated genes: phenylacetate catabolic process (3); dibenzo-p-dioxin catabolic process (1); biphenyl catabolic process (2)
